TMX1 (Homo sapiens): relations recorded in curated interaction databases

TMX1 interacts with ADAM9 (BioGRID) [PMID 33961781]; ADIPOR2 (BioGRID) [PMID 35993436]; ADRB2 (BioGRID) [PMID 23798571]; ANKRD46 (BioGRID) [PMID 35271311]; ARHGAP36 (IntAct/BioGRID) [PMID 32203420]; ART4 (BioGRID) [PMID 33961781]; ATF2 (IntAct/BioGRID) [PMID 22304920]; ATP2A1 (BioGRID) [PMID 34079125]; ATP2A2 (IntAct) [PMID 22045338]; B3GAT1 (BioGRID) [PMID 34079125]; B4GALT5 (BioGRID) [PMID 33961781]; BACE1 (IntAct/BioGRID) [PMID 20354142, 29932915]; BCAP31 (BioGRID) [PMID 34079125]; BCL2L2 (IntAct/BioGRID) [PMID 32296183]; BCL2L2-PABPN1 (IntAct/BioGRID) [PMID 32296183]; BIRC3 (BioGRID) [PMID 30948266]; BSG (BioGRID) [PMID 34709727]; BTN2A1 (BioGRID) [PMID 33961781]; CA9 (BioGRID) [PMID 28692057]; CALR3 (BioGRID) [PMID 31056421, 34079125]; CALU (BioGRID) [PMID 34079125]; CANX (IntAct/BioGRID) [PMID 22045338, 29568061, 35271311]; CBL (BioGRID) [PMID 36470425]; CCDC6 (BioGRID) [PMID 35384245]; CCNF (BioGRID) [PMID 33729478].
TMX1 interacts with CCR1 (IntAct/BioGRID) [PMID 32296183]; CD274 (BioGRID) [PMID 32941674]; CD276 (IntAct/BioGRID) [PMID 28514442, 33961781]; CD320 (IntAct/BioGRID) [PMID 28514442, 33961781]; CD81 (IntAct) [PMID 32900848]; CDC42 (BioGRID) [PMID 31478661, 31871319]; CDK7 (BioGRID) [PMID 36042349]; CFTR (IntAct) [PMID 36012204]; CKAP4 (BioGRID) [PMID 34079125]; CLEC2B (BioGRID) [PMID 33961781]; CLEC4D (BioGRID) [PMID 34709727]; CLEC4E (BioGRID) [PMID 34709727]; CNR2 (IntAct/BioGRID) [PMID 31616248]; COLEC12 (IntAct/BioGRID) [PMID 28514442, 33961781]; COMT (IntAct/BioGRID) [PMID 27173435]; COPA (BioGRID) [PMID 35271311]; COPE (BioGRID) [PMID 35271311]; CPSF6 (IntAct/BioGRID) [PMID 30021884]; CSNK2B (BioGRID) [PMID 35271311]; CSPG5 (IntAct/BioGRID) [PMID 28514442, 33961781]; CTSL (BioGRID) [PMID 34709727]; CYB5A (BioGRID) [PMID 31536960]; CYB5B (BioGRID) [PMID 31536960]; CYSTM1 (BioGRID) [PMID 22939629]; DCAKD (IntAct/BioGRID) [PMID 27173435].
TMX1 interacts with DCPS (BioGRID) [PMID 29478914]; DDOST (BioGRID) [PMID 35271311]; DDX42 (IntAct/BioGRID) [PMID 30021884]; DERL1 (BioGRID) [PMID 34079125]; DHFR2 (BioGRID) [PMID 34079125]; DNAJB11 (BioGRID) [PMID 33957083]; DNAJC1 (BioGRID) [PMID 33957083]; DNAJC25 (BioGRID) [PMID 33957083]; DNAJC3 (BioGRID) [PMID 33957083]; DNAJC30 (BioGRID) [PMID 33957083]; DPP4 (BioGRID) [PMID 34709727]; DUSP22 (BioGRID) [PMID 27432908]; EHD1 (IntAct/BioGRID) [PMID 28514442]; ELAVL1 (BioGRID) [PMID 19322201]; ELOVL5 (BioGRID) [PMID 34079125]; EMD (BioGRID) [PMID 34079125]; EPHA7 (IntAct/BioGRID) [PMID 28514442, 33961781]; EPHX1 (BioGRID) [PMID 26344197]; ERGIC1 (BioGRID) [PMID 34079125]; ESYT1 (IntAct/BioGRID) [PMID 27173435]; EVC2 (IntAct/BioGRID) [PMID 26638075]; EWSR1 (BioGRID) [PMID 24999758]; EZH2 (BioGRID) [PMID 36517590]; FAS (BioGRID) [PMID 21988832]; FGFR4 (IntAct/BioGRID) [PMID 28514442].
TMX1 interacts with FHIP2B (IntAct) [PMID 34882091]; FKBP8 (IntAct/BioGRID) [PMID 32296183, 32877691]; FZR1 (BioGRID) [PMID 33306668]; G3BP1 (IntAct) [PMID 34901782]; GET3 (IntAct/BioGRID) [PMID 32296183]; GIMAP1 (IntAct/BioGRID) [PMID 32296183]; GIMAP5 (IntAct/BioGRID) [PMID 32296183]; GJD3 (BioGRID) [PMID 34079125]; GMCL1 (IntAct/BioGRID) [PMID 28514442, 33961781]; GRAMD1A (IntAct/BioGRID) [PMID 28514442, 33961781]; GRAMD1B (IntAct/BioGRID) [PMID 28514442, 33961781]; GRAMD1C (IntAct/BioGRID) [PMID 28514442, 33961781]; GRAMD2B (BioGRID) [PMID 33961781]; H2AX (BioGRID) [PMID 20000738]; HCCS (IntAct/BioGRID) [PMID 27173435]; HEXIM1 (BioGRID) [PMID 29845934]; HGFAC (BioGRID) [PMID 33961781]; HRAS (IntAct) [PMID 30194290]; HSCB (IntAct/BioGRID) [PMID 28380382]; HSD17B11 (BioGRID) [PMID 34079125]; HSD3B7 (BioGRID) [PMID 34079125]; HSPA1A (BioGRID) [PMID 32687490]; HSPA1B (BioGRID) [PMID 32687490]; HSPA5 (BioGRID) [PMID 36042349]; HSPA7 (BioGRID) [PMID 32687490].
TMX1 interacts with IFITM1 (BioGRID) [PMID 34709727]; IFNLR1 (BioGRID) [PMID 33961781]; IGF1R (IntAct/BioGRID) [PMID 35384245]; IGSF8 (IntAct/BioGRID) [PMID 28514442, 33961781]; IL27RA (IntAct/BioGRID) [PMID 28514442, 33961781]; ITPR3 (IntAct) [PMID 22045338]; IZUMO1 (BioGRID) [PMID 33961781]; KIAA0319L (BioGRID) [PMID 33961781]; KRAS (IntAct/BioGRID) [PMID 30194290]; KRTCAP2 (BioGRID) [PMID 35271311]; LAMP1 (IntAct/BioGRID) [PMID 29568061, 34079125]; LAMP2 (BioGRID) [PMID 34079125]; LAMP3 (BioGRID) [PMID 34079125]; LGALS9 (BioGRID) [PMID 31995728]; LHFPL5 (IntAct/BioGRID) [PMID 32296183]; LMAN1 (BioGRID) [PMID 26344197]; LMBR1L (BioGRID) [PMID 31073040]; LMNA (BioGRID) [PMID 34079125]; LMNB1 (BioGRID) [PMID 34079125]; LNPK (BioGRID) [PMID 34079125]; LRFN1 (IntAct/BioGRID) [PMID 28514442, 33961781]; LRRC59 (BioGRID) [PMID 34079125]; LRRK2 (IntAct/BioGRID) [PMID 31046837]; LYN (BioGRID) [PMID 23503679]; LYPD6 (IntAct/BioGRID) [PMID 26186194, 28514442, 33961781].
TMX1 interacts with MARCHF5 (BioGRID) [PMID 34747980]; MARCKS (BioGRID) [PMID 34079125]; MCC (IntAct) [PMID 17353931]; MMP14 (BioGRID) [PMID 33961781]; MST1R (IntAct/BioGRID) [PMID 35384245]; NAGPA (BioGRID) [PMID 33961781]; NDUFB11 (BioGRID) [PMID 22939629]; NPC1 (BioGRID) [PMID 33144569]; NRAS (IntAct) [PMID 30194290]; NRP1 (IntAct/BioGRID) [PMID 28514442, 33961781, 34709727]; OCLN (BioGRID) [PMID 33961781, 34079125]; ODR4 (BioGRID) [PMID 33961781]; OTULINL (BioGRID) [PMID 31056421]; P4HB (IntAct) [PMID 22045338]; PANX1 (BioGRID) [PMID 34079125]; PARP1 (BioGRID) [PMID 35271311]; PCM1 (BioGRID) [PMID 35384245]; PDIA4 (BioGRID) [PMID 34079125]; PLEKHA4 (BioGRID) [PMID 31091453]; PLXNB2 (IntAct/BioGRID) [PMID 28514442, 33961781]; PMAIP1 (BioGRID) [PMID 32913203]; PMP22 (IntAct/BioGRID) [PMID 32296183]; PNLDC1 (BioGRID) [PMID 33961781]; PODXL2 (IntAct/BioGRID) [PMID 28514442, 33961781]; PTPN1 (BioGRID) [PMID 32877691].
TMX1 interacts with PTPRO (BioGRID) [PMID 27432908, 28675297]; PXMP2 (BioGRID) [PMID 34079125]; RAB11A (BioGRID) [PMID 35271311]; RAB3B (BioGRID) [PMID 34079125]; RAB5A (BioGRID) [PMID 34079125]; RAB5C (BioGRID) [PMID 34079125]; RAB7A (BioGRID) [PMID 34432599]; RAB9A (BioGRID) [PMID 34079125]; RAC1 (IntAct/BioGRID) [PMID 31980649]; RBM39 (BioGRID) [PMID 28302793]; RDH11 (IntAct/BioGRID) [PMID 27173435]; REEP5 (BioGRID) [PMID 34079125]; RET (IntAct/BioGRID) [PMID 35384245]; RHBDD1 (BioGRID) [PMID 31177093]; RHBDF2 (BioGRID) [PMID 31177093]; RHOA (BioGRID) [PMID 31871319]; RHOC (BioGRID) [PMID 31871319]; RHOD (BioGRID) [PMID 31871319]; RHOF (BioGRID) [PMID 31871319]; RHOG (BioGRID) [PMID 31871319]; RNF128 (BioGRID) [PMID 32614325]; RNF4 (BioGRID) [PMID 29180619]; ROS1 (IntAct/BioGRID) [PMID 35384245]; RPL7 (BioGRID) [PMID 22939629]; RPN1 (BioGRID) [PMID 34079125].
TMX1 interacts with RPN2 (BioGRID) [PMID 34079125]; SDK1 (BioGRID) [PMID 33961781]; SEC61B (BioGRID) [PMID 34079125, 35271311]; SEC62 (BioGRID) [PMID 34079125]; SEC63 (BioGRID) [PMID 33957083]; SEMA4G (BioGRID) [PMID 33961781]; SLC35C1 (IntAct/BioGRID) [PMID 30021884]; SNN (IntAct/BioGRID) [PMID 28514442, 33961781]; SOD1 (IntAct) [PMID 32814053]; SPI1 (IntAct/BioGRID) [PMID 21988832]; SQSTM1 (IntAct/BioGRID) [PMID 20562859, 28514442]; SRPRA (BioGRID) [PMID 35271311]; SSR1 (BioGRID) [PMID 26344197, 34079125]; ST7 (BioGRID) [PMID 29395067]; STIM1 (BioGRID) [PMID 34079125]; STX4 (BioGRID) [PMID 34079125]; STX7 (BioGRID) [PMID 34079125]; SULT2A1 (IntAct/BioGRID) [PMID 21988832]; SYNE3 (BioGRID) [PMID 34079125]; SYVN1 (BioGRID) [PMID 31056421]; TCTN1 (IntAct/BioGRID) [PMID 26638075]; TCTN2 (IntAct/BioGRID) [PMID 26638075]; TCTN3 (IntAct/BioGRID) [PMID 26638075]; TGOLN2 (BioGRID) [PMID 35696571]; TLR1 (BioGRID) [PMID 33961781].
TMX1 interacts with TLR10 (BioGRID) [PMID 33961781]; TMED10 (BioGRID) [PMID 35271311]; TMED2 (BioGRID) [PMID 35271311]; TMEM106B (BioGRID) [PMID 33545068]; TMEM17 (IntAct/BioGRID) [PMID 26638075]; TMEM179B (IntAct/BioGRID) [PMID 28514442]; TMEM216 (IntAct/BioGRID) [PMID 26638075]; TMPO (BioGRID) [PMID 34079125]; TMPRSS11B (BioGRID) [PMID 34709727]; TMPRSS2 (BioGRID) [PMID 34709727]; TMPRSS4 (BioGRID) [PMID 34709727]; TMT1A (BioGRID) [PMID 34079125]; TMX2 (IntAct) [PMID 22045338]; TMX3 (IntAct) [PMID 22045338]; TMX4 (IntAct) [PMID 22045338]; TNK2 (BioGRID) [PMID 36736316]; TRIM28 (BioGRID) [PMID 29955894]; TRIM67 (BioGRID) [PMID 36215168]; TSPAN3 (BioGRID) [PMID 33961781]; TXN (BioGRID) [PMID 26344197]; TYRO3 (IntAct/BioGRID) [PMID 35384245]; TYROBP (BioGRID) [PMID 33961781]; UBQLN2 (BioGRID) [PMID 30442662]; UFSP2 (IntAct/BioGRID) [PMID 28514442, 33961781]; UGT1A7 (BioGRID) [PMID 33961781].
TMX1 interacts with UPF1 (BioGRID) [PMID 22939629]; USP33 (BioGRID) [PMID 33961781]; VAPA (BioGRID) [PMID 34079125]; VASN (BioGRID) [PMID 33961781]; VDAC1 (IntAct/BioGRID) [PMID 22045338, 26344197]; VDAC2 (IntAct/BioGRID) [PMID 22045338, 26344197]; VDAC3 (BioGRID) [PMID 26344197]; ZPLD1 (IntAct/BioGRID) [PMID 28514442, 33961781]; ZRANB1 (BioGRID) [PMID 35944360].